GO term: transferrin receptor binding
Species: Canis lupus familiaris
Database: Gene Ontology annotations
Description: Binding to a transferrin receptor.
Identifier: GO:1990459
Parent terms: is a signaling receptor binding
Aspect: molecular function
Evidence codes: IBA biological aspect of ancestor; IEA electronic annotation

Genes annotated directly (1):
- HFE (homeostatic iron regulator): enables, IBA; IEA

Genes annotated directly: enables, IEA (5):
- CHUK (component of inhibitor of nuclear factor kappa B kinase complex)
- IKBKB (inhibitor of nuclear factor kappa B kinase subunit beta)
- IKBKG (inhibitor of nuclear factor kappa B kinase regulatory subunit gamma)
- RGMA (repulsive guidance molecule BMP co-receptor a)
- SNX4 (sorting nexin 4)
